# GTF2I

Organism: Homo sapiens
Source: miEAA, TransmiR Transcription factors precursor

microRNAs (433):
hsa-mir-887, hsa-mir-487b, hsa-mir-580, hsa-mir-141, hsa-mir-659, hsa-mir-555, hsa-mir-382, hsa-mir-548n, hsa-mir-148a, hsa-mir-301b, hsa-mir-631, hsa-mir-628, hsa-mir-339, hsa-mir-505, hsa-mir-550b-2, hsa-mir-4721, hsa-mir-6089-2, hsa-mir-593, hsa-mir-98, hsa-mir-562, hsa-mir-5001, hsa-mir-1181, hsa-mir-6790, hsa-mir-374a, hsa-mir-152,
hsa-mir-320d-2, hsa-mir-617, hsa-mir-10397, hsa-mir-323a, hsa-mir-1914, hsa-mir-6879, hsa-mir-374c, hsa-mir-3181, hsa-mir-6885, hsa-mir-20a, hsa-mir-323b, hsa-mir-522, hsa-mir-548f-2, hsa-mir-219a-1, hsa-mir-15a, hsa-mir-527, hsa-mir-595, hsa-mir-18a, hsa-mir-23a, hsa-mir-6089-1, hsa-mir-1251, hsa-mir-145, hsa-mir-296, hsa-mir-542, hsa-mir-421,
hsa-mir-138-2, hsa-mir-1245a, hsa-mir-6737, hsa-mir-8089, hsa-mir-3074, hsa-mir-924, hsa-mir-486-1, hsa-mir-3173, hsa-mir-21, hsa-mir-1207, hsa-mir-608, hsa-mir-19b-2, hsa-mir-1264, hsa-mir-656, hsa-mir-214, hsa-mir-17, hsa-mir-548f-4, hsa-mir-7-1, hsa-mir-128-1, hsa-mir-6770-1, hsa-mir-616, hsa-mir-106b, hsa-mir-519a-1, hsa-mir-506, hsa-mir-519c,
hsa-mir-31, hsa-mir-376a-1, hsa-mir-127, hsa-mir-640, hsa-mir-195, hsa-mir-15b, hsa-mir-6777, hsa-mir-1294, hsa-mir-548f-5, hsa-mir-518f, hsa-mir-501, hsa-mir-192, hsa-mir-658, hsa-mir-556, hsa-mir-548h-1, hsa-mir-208b, hsa-mir-16-1, hsa-mir-154, hsa-mir-202, hsa-mir-7-2, hsa-mir-3620, hsa-mir-24-1, hsa-mir-330, hsa-mir-507, hsa-mir-1284,
hsa-mir-938, hsa-mir-329-2, hsa-mir-4766, hsa-mir-4685, hsa-mir-1270, hsa-mir-29a, hsa-mir-16-2, hsa-mir-765, hsa-mir-216a, hsa-mir-302e, hsa-mir-518c, hsa-mir-4725, hsa-mir-135a-1, hsa-mir-96, hsa-mir-10b, hsa-mir-1909, hsa-mir-362, hsa-mir-1185-2, hsa-mir-545, hsa-mir-4758, hsa-mir-432, hsa-mir-380, hsa-mir-4701, hsa-let-7d, hsa-mir-4310,
hsa-mir-646, hsa-mir-518a-2, hsa-mir-548l, hsa-mir-328, hsa-mir-92a-1, hsa-mir-6499, hsa-mir-381, hsa-mir-618, hsa-mir-601, hsa-mir-216b, hsa-mir-4308, hsa-mir-586, hsa-mir-93, hsa-mir-1302-11, hsa-mir-4429, hsa-mir-412, hsa-mir-3648-2, hsa-mir-26b, hsa-mir-133a-1, hsa-mir-1302-1, hsa-mir-597, hsa-mir-3671, hsa-mir-181d, hsa-let-7g, hsa-mir-3191,
hsa-mir-6859-3, hsa-mir-6813, hsa-mir-6722, hsa-mir-634, hsa-mir-4710, hsa-mir-4771-2, hsa-mir-563, hsa-mir-548a-2, hsa-mir-575, hsa-mir-599, hsa-mir-1244-1, hsa-mir-639, hsa-mir-4492, hsa-mir-135a-2, hsa-mir-484, hsa-mir-541, hsa-mir-153-1, hsa-mir-20b, hsa-mir-450a-1, hsa-mir-675, hsa-mir-29b-2, hsa-mir-3183, hsa-mir-554, hsa-mir-299, hsa-mir-33a,
hsa-mir-99a, hsa-mir-552, hsa-mir-655, hsa-mir-376c, hsa-mir-200b, hsa-mir-641, hsa-mir-19a, hsa-mir-409, hsa-mir-4519, hsa-mir-29b-1, hsa-mir-6765, hsa-mir-500b, hsa-mir-570, hsa-mir-4497, hsa-mir-1303, hsa-mir-184, hsa-mir-3188, hsa-mir-196a-2, hsa-mir-151a, hsa-mir-520h, hsa-mir-944, hsa-mir-3529, hsa-mir-758, hsa-mir-28, hsa-mir-99b,
hsa-mir-651, hsa-mir-518b, hsa-mir-578, hsa-mir-181a-1, hsa-mir-425, hsa-mir-520c, hsa-mir-105-1, hsa-mir-6506, hsa-mir-520b, hsa-mir-374b, hsa-mir-25, hsa-mir-1249, hsa-mir-663a, hsa-mir-363, hsa-let-7c, hsa-mir-647, hsa-mir-6511a-1, hsa-mir-369, hsa-mir-520a, hsa-mir-1279, hsa-mir-548aw, hsa-mir-548i-2, hsa-mir-577, hsa-mir-134, hsa-mir-519a-2,
hsa-mir-1262, hsa-mir-557, hsa-mir-493, hsa-mir-489, hsa-mir-591, hsa-mir-1197, hsa-mir-300, hsa-mir-584, hsa-mir-598, hsa-mir-1297, hsa-mir-550a-3, hsa-mir-550a-2, hsa-mir-188, hsa-mir-150, hsa-mir-564, hsa-mir-1305, hsa-mir-92a-2, hsa-mir-23b, hsa-mir-194-2, hsa-mir-637, hsa-mir-18b, hsa-mir-455, hsa-mir-6789, hsa-mir-8078, hsa-mir-125a,
hsa-mir-1179, hsa-mir-6753, hsa-mir-217, hsa-mir-106a, hsa-mir-182, hsa-mir-553, hsa-mir-4487, hsa-mir-4755, hsa-mir-1288, hsa-mir-6801, hsa-mir-654, hsa-mir-27b, hsa-mir-8085, hsa-mir-494, hsa-mir-587, hsa-let-7b, hsa-mir-6731, hsa-mir-371b, hsa-mir-26a-2, hsa-mir-1298, hsa-mir-205, hsa-mir-1243, hsa-mir-571, hsa-mir-107, hsa-mir-1289-1,
hsa-let-7a-3, hsa-mir-450b, hsa-let-7e, hsa-mir-298, hsa-mir-1290, hsa-mir-653, hsa-mir-8055, hsa-mir-623, hsa-mir-521-1, hsa-mir-520e, hsa-mir-376a-2, hsa-mir-196a-1, hsa-mir-496, hsa-mir-603, hsa-mir-1237, hsa-mir-519e, hsa-mir-5682, hsa-mir-411, hsa-mir-485, hsa-mir-198, hsa-mir-190a, hsa-mir-378a, hsa-mir-590, hsa-mir-338, hsa-mir-486-2,
hsa-mir-9-1, hsa-mir-4285, hsa-mir-548b, hsa-mir-532, hsa-mir-648, hsa-mir-1276, hsa-mir-183, hsa-mir-3618, hsa-mir-4717, hsa-mir-191, hsa-mir-671, hsa-mir-1302-10, hsa-mir-448, hsa-mir-200a, hsa-mir-3908, hsa-mir-602, hsa-mir-224, hsa-mir-548f-3, hsa-mir-612, hsa-mir-664a, hsa-mir-370, hsa-mir-365b, hsa-mir-581, hsa-mir-550a-1, hsa-mir-34a,
hsa-mir-661, hsa-mir-199a-2, hsa-mir-5689, hsa-mir-1244-2, hsa-mir-632, hsa-mir-626, hsa-mir-139, hsa-mir-4763, hsa-mir-544a, hsa-mir-26a-1, hsa-mir-6886, hsa-mir-329-1, hsa-mir-345, hsa-mir-492, hsa-mir-614, hsa-mir-4736, hsa-mir-1200, hsa-mir-6866, hsa-mir-889, hsa-mir-181b-2, hsa-mir-609, hsa-mir-3065, hsa-mir-1321, hsa-mir-6734, hsa-mir-548a-1,
hsa-mir-6854, hsa-mir-3960, hsa-mir-133b, hsa-mir-33b, hsa-mir-569, hsa-mir-450a-2, hsa-mir-24-2, hsa-mir-943, hsa-mir-138-1, hsa-mir-500a, hsa-mir-181c, hsa-mir-657, hsa-mir-130b, hsa-mir-1193, hsa-mir-548j, hsa-mir-181b-1, hsa-let-7f-2, hsa-mir-6859-1, hsa-mir-361, hsa-mir-1227, hsa-mir-520f, hsa-mir-1306, hsa-mir-548i-1, hsa-mir-320b-2, hsa-mir-1304,
hsa-mir-200c, hsa-mir-645, hsa-mir-376b, hsa-mir-1302-2, hsa-mir-95, hsa-mir-1245b, hsa-mir-660, hsa-mir-1322, hsa-mir-29c, hsa-mir-208a, hsa-mir-875, hsa-mir-19b-1, hsa-mir-548p, hsa-mir-410, hsa-mir-922, hsa-mir-1203, hsa-mir-487a, hsa-mir-548a-3, hsa-mir-548i-3, hsa-mir-6745, hsa-mir-6784, hsa-mir-1185-1, hsa-mir-1263, hsa-mir-148b, hsa-mir-592,
hsa-mir-621, hsa-mir-497, hsa-mir-490, hsa-mir-539, hsa-mir-146b, hsa-mir-515-1, hsa-mir-548h-3, hsa-mir-136, hsa-mir-524, hsa-mir-143, hsa-mir-4648, hsa-mir-320b-1, hsa-mir-2861, hsa-mir-429, hsa-mir-551a, hsa-mir-452, hsa-mir-1283-1, hsa-mir-3180-1, hsa-mir-517c, hsa-mir-10396a, hsa-mir-605, hsa-mir-644a, hsa-mir-668, hsa-mir-101-1, hsa-mir-27a,
hsa-mir-4743, hsa-mir-1205, hsa-mir-384, hsa-mir-550b-1, hsa-mir-1287, hsa-mir-223, hsa-mir-548s, hsa-mir-548i-4
